# GO0005251 delayed rectifier potassium channel activity

Organism: Mus musculus
Source: miEAA, miRWalk GO mature

microRNAs (7):
mmu-miR-297a-5p mmu-miR-301b-3p mmu-miR-7b-5p mmu-miR-362-5p mmu-let-7b-5p mmu-miR-15a-5p mmu-miR-34b-5p
